LGR5 (Homo sapiens): relations recorded in MSigDB transcription factor motif sets

LGR5 has its expression controlled by ATF2; ATF3; CREB1; E4F1; JUN.